glutamate-cysteine ligase complex
Xenopus tropicalis, Gene Ontology annotations

An enzyme complex that catalyzes the ligation of L-glutamate to L-cysteine, forming gamma-L-glutamyl-L-cysteine.

Identifier: GO:0017109
Synonyms: gamma-glutamylcysteine synthetase complex
Parent terms: is a catalytic complex; part of cytoplasm
Aspect: cellular component
Evidence codes: IBA biological aspect of ancestor; IEA electronic annotation

Genes annotated directly (2):
- gclc (glutamate-cysteine ligase, catalytic subunit): part of, IEA; IBA
- gclm (glutamate-cysteine ligase, modifier subunit): part of, IEA; IBA
